microRNA set: GO0080032 methyl jasmonate esterase activity
Species: Homo sapiens
Database: miEAA, miRWalk GO mature

microRNAs (5):
- hsa-miR-106b-5p
- hsa-miR-18a-3p
- hsa-miR-197-3p
- hsa-miR-92a-3p
- hsa-miR-26b-5p
